Disease: restrictive dermopathy 1
Species: Caenorhabditis elegans
Database: Alliance of Genome Resources disease annotations
Description: A restrictive dermopathy that has material basis in homozygous or compound heterozygous mutation in the ZMPSTE24 gene on chromosome 1p34.
Identifier: DOID:0070369
Synonyms: lethal restrictive dermopathy 1; RSDM1
Parent terms: is a autosomal recessive disease; is a restrictive dermopathy
Evidence codes: IEA electronic annotation

Associated genes (1):
- fce-1 (CAAX prenyl protease 1 homolog): implicated via orthology, IEA based on ZMPSTE24 (Hsa)
